Organism: Xenopus laevis
Source: Alliance of Genome Resources disease annotations
Evidence codes: IEA electronic annotation

Associated genes (2):
- phactr1.S (phosphatase and actin regulator 1 S homeolog): implicated via orthology, IEA based on PHACTR1 (Hsa)
- phactr1.L (phosphatase and actin regulator 1 L homeolog): implicated via orthology, IEA based on PHACTR1 (Hsa)

Disease: developmental and epileptic encephalopathy 70
A developmental and epileptic encephalopathy characterized by onset in the first months of life of of epileptic spasms or seizures, hypsarrhythmia on EEG, severely delayed psychomotor development with impaired or absent walking and language skills, and moderate to severe intellectual impairment that has material basis in heterozygous mutation in the PHACTR1 gene on chromosome 6p24.1.
Identifier: DOID:0112206
Synonyms: DEE70; early infantile epileptic encephalopathy 70; EIEE70; PHACTR1-related condition
Parent terms: is a early infantile epileptic encephalopathy; is a autosomal dominant disease; is a developmental and epileptic encephalopathy
